Organism: Aspergillus nidulans FGSC A4
Source: Gene Ontology annotations
Aspect: biological process
Evidence codes: IEA electronic annotation

Genes annotated directly (1):
- ANIA_04477 (putative amino acid transporter): involved in, IEA

GO term: L-histidine transmembrane export from vacuole
The directed movement of L-histidine out of the vacuole, across the vacuolar membrane.
Identifier: GO:0089708
Parent terms: is a amino acid transmembrane export from vacuole; is a L-histidine transmembrane transport; is a L-histidine transport; is a basic amino acid transmembrane transport
